Organism: Mus musculus
Source: miEAA, GO Annotations indirect mature

microRNAs (37):
mmu-miR-1187, mmu-miR-1198-5p, mmu-miR-125b-5p, mmu-miR-126a-3p, mmu-miR-126a-5p, mmu-miR-128-3p, mmu-miR-142a-3p, mmu-miR-181a-5p, mmu-miR-181d-5p, mmu-miR-185-5p, mmu-miR-18a-5p, mmu-miR-1943-5p, mmu-miR-199a-3p, mmu-miR-210-3p, mmu-miR-212-3p, mmu-miR-216a-5p, mmu-miR-216b-5p, mmu-miR-27a-3p, mmu-miR-27b-3p, mmu-miR-290a-5p, mmu-miR-292a-5p, mmu-miR-30c-5p, mmu-miR-324-3p, mmu-miR-3473a, mmu-miR-34b-5p,
mmu-miR-450b-5p, mmu-miR-452-5p, mmu-miR-466a-5p, mmu-miR-466d-5p, mmu-miR-466e-5p, mmu-miR-466i-5p, mmu-miR-466k, mmu-miR-466l-5p, mmu-miR-466p-5p, mmu-miR-511-3p, mmu-miR-882, mmu-miR-9-5p

microRNA set: negative regulation of CD4-positive, alpha-beta T cell differentiation (GO:0043371)
